# positive regulation of somatostatin secretion (GO:0090274)

Organism: Mus musculus
Source: miEAA, GO Annotations indirect mature

microRNAs (1):
mmu-miR-223-3p
